Organism: Homo sapiens
Source: ChEA3 tissue library, all tissues
Content: genes co-expressed with the factor in samples of this tissue

Co-expressed genes (300):
TKTL2, MARK2P9, ZDHHC4P1, RALGPS2, NDST4, SNRPCP16, FKTN, DENND5B, HMGN1P24, TTC3, ZNF585A, OR13A1, C12orf42, MS4A1, ANKK1, RP11-1264N5.1, AC092835.2, ATF7IP, MLLT11, RAB40AL, TUBA1A, ST8SIA2, MMP21, AKAP9, RP11-30L15.4,
GOLT1B, PTBP2, CRYBA1, REV1, BLTP1, ZNF708, ARID4A, ZNF195, INA, UBLCP1, NREP, ZFP14, ARL17B, MAP1B, RP11-15H20.8, OR2A1, WSB1, RESF1, CXADR, NCBP1, ZDHHC21, RP11-296P7.4, FNBP1L, NOVA1, BEX2,
GSTA4, IGLC5, LCOR, C2CD5, MKLN1, FGF13, RP11-1023L17.1, ZBTB37, ZNF33B, AGO1, LY9, SYNE2, SNX29P1, MAP2, ELK4, MARCHF1, NSD3, CTD-2192J16.20, MARCHF6, RP11-456J20.1, CRMP1, PHIP, CCDC66, SLC30A9, RUFY3,
ANKRD12, DDX60L, MYSM1, CALM2, DPYSL2, ANKRD44, PAK3, ELL2P1, CTD-2245F17.3, HSF2, BCLAF1, DYNC1LI1, ZNF451, ZNF730, RP11-5A11.1, SP4, TBCK, KMT2E, DMXL2, AMN1, C18orf32, UNC79, MRPL42, GDAP1, GNG4,
UBE3D, AC011742.3, TCERG1, ZNF518A, JMJD1C, MCPH1, AC097374.2, ZNF714, ZNF91, CCDC138, CEP97, OGA, HSDL1, SRP9, ZNF117, RSBN1, GABRB3, FCRL1, PLEKHA1, SPAST, RP11-112N19.1, BEX1, ZNF197, GNG2, CTC-535M15.1,
SBF1P1, CEP170, ZNF542P, RAD51B, PCDH17, RP5-1021I20.4, N4BP2, RP11-455G16.1, KIF3A, CD24, N4BP2L2, JAK1, ARID1B, H3-3A, TUBB2B, CTD-3074O7.11, FLVCR1, CSRNP3, ZNF397, MPPED2, DNAJC24, SETD2, ELF2, RIMS2, SCAI,
NOL4, RSF1, DPYSL5, STAU2, ANGEL2, USP33, PGAP1, IGSF11, MAPK8, TCEAL7, ATCAY, PBX3, ZNF382, PCM1, ZSCAN30, OR7A5, PDE3B, SHPRH, MSANTD3-TMEFF1, TULP4, FSD1, ZNF652, ZNF549, SLC25A53, STMN1,
PPIP5K2, PNPLA8, RP11-214N16.2, RABGAP1L, ZNF300P1, BLCAP, ATRX, TERF2IP, ARL17A, CCDC90B, ZNF74, RNFT1P3, SLX4IP, MAPK10, JAKMIP2, ZNF626, TENM4, UBE2Q2P1, PTPN4, ANKRD46, ZPBP2, HYAL4, RALGPS1, TRIM27, IFT81,
ZNF93, YWHAQ, PKIA, PPP1R9A, MIR1915HG, SRP14, CD200, LNPK, ZNF543, AGTPBP1, PNISR, FXYD6, USP3, REM2, KCNV1, PCDHB2, RP11-100G15.7, TUSC3, C9orf72, ELAVL4, CTD-2010I16.1, ZNF25, NBEA, WNK3, TMC3,
DDAH2, BOD1L1, SCG3, ESCO1, CEACAM22P, CNTNAP2, FRMPD4, AP000769.1, USP37, ZNF649, UBE2D1, RIC3, HDAC2, TSPAN7, SMARCAD1, NOL4L, THOC2, NCMAP, KIF21A, VPS13C, NYAP2, ATL1, CADPS, SUGT1, ZNF737,
RTN1, ZFHX4, EPM2AIP1, FBXL2, ZNF292, MBD5, TLK1, DNAJB14, VPS39, BAZ2B, FAM218A, MDM4, SOX11, ZNF300, STMN2, RP11-176H8.3, DICER1, DYNLT1, RNF14, PRR4, ANKRD36C, AC007906.1, ZNF253, KLHL24, FERP1,
RAB3B, MORN4, ADAM18, GABRA3, TET1, LDHAL6CP, SESTD1, CFAP221, VPS13B, TLR10, CBR4, AC244489.1, SUZ12P1, TMEM260, MTERF4, IFT52, HNRNPDL, AP3B1, SOS2, FAM117B, LRRC4C, KIDINS220, SMCHD1, RICTOR, EFCAB5

Transcription factor: ZNF33A (zinc finger protein 33A)
